D-glyceric aciduria
Xenopus tropicalis, Alliance of Genome Resources disease annotations

An inherited metabolic disorder characterized by impaired serine and fructose metabolism resulting in elevated excretion of D-glyceric acid that has material basis in homozygous or compound heterozygous mutation in the GLYCTK gene on chromosome 3p21.2.

Identifier: DOID:0111626
Synonyms: deficiency of glycerate kinase; D-glycerate kinase deficiency; D-Glyceric Acidemia; D-Glycericacidemia; glycerate kinase deficiency; GLYCTK-RELATED CONDITION
Parent terms: is a autosomal recessive disease; is a carbohydrate metabolic disorder
Evidence codes: IEA electronic annotation

Associated genes (1):
- glyctk (glycerate kinase): implicated via orthology, IEA based on GLYCTK (Hsa)
